Gene list: Neuroferritinopathy
Species: Homo sapiens
Database: Enrichr library Rare Diseases GeneRIF Gene Lists
Set type: genes associated with a disease
Resource: https://www.ncbi.nlm.nih.gov/gene/about-generif

Genes (11):
ATN1, CREBBP, FLT1, FTH1, FTL, FTMT, JPH3, PLA2G6, POU3F2, PRNP, TBP
